Cell type: ULIT_130, allen brain
Species: Homo sapiens
Database: Human Reference Atlas ASCT+B tables
Located in: cerebral cortex
Organ: allen brain
References: Siletti, Kimberly et al. 2022. "Transcriptomic diversity of cell types across the adult human brain." bioRxiv. https://doi.org/10.1101/2022.10.12.511898; https://doi.org/10.1101/2022.10.12.511898

Gene markers (4):
- LINC02296 (long independently transcribed non-coding RNA 2296)
- COL5A2 (collagen type V alpha 2 chain)
- RP11-191L9.4
- RP11-370K2.1
